Organism: Homo sapiens
Source: Enrichr library Rummagene signatures
Set type: gene sets mined from supplementary tables of open-access papers
Resource: https://rummagene.com/

Labelled down (267):
TFRC, TRIM52, ZNF106, PTN, DMXL2, SLC4A7, AIRE, ZFC3H1, ELMOD2, CABLES2, PTBP2, CLK3, TP53BP1, MRNIP, ESAM, RXRA, CYP3A43, STT3B, NEDD4L, PTPRN, PRL, GAS1, BANP, TWSG1, KANSL1,
PLA2G4B, ZC3H11B, WDR90, BASP1, PRP4K, ARB2A, ZBTB11, PREPL, PELI2, PIAS3, H1-4, CRTC2, CMA1, MMS22L, MMP17, MCM2, RBM17, YJU2B, GJB2, PDK4, TMEM209, FYN, SEC63, SHPRH, CACNB1,
RASL11A, GNG2, PAXBP1, YPEL5, KNTC1, GPATCH1, ZBED5, ARIH1, SLC25A26, ARHGAP33, FGD4, SRRT, ZMYM2, SPACA9, PCM1, DUT, U2AF1, NID2, PLA2G12A, PTPN22, JMJD7-PLA2G4B, TRIM42, PREX1, RCL1, SLF1,
APOA4, RCOR3, SPACDR, RAB4A, WHRN, ADD3, SETDB1, FAM133A, RBBP4, SENP8, ERCC6L2, EIF4EBP2, GPC2, RPGR, PSORS1C2, TNNI3, TSPAN14, MND1, TAF1L, HMBOX1, PARPBP, POU6F1, FOXP1, NAIF1, DESI2,
ZNF148, GHRL, HSPB6, WNT6, RPS15A, HBD, POMT2, PTGR3, TAB3, CHD2, HNRNPDL, FNBP1, CXCR5, KRAS, FOSL2, HLTF, H2AZ1, TSHZ1, ATG16L2, TMEM245, CDKN1B, RWDD4, MECP2, SELENOM, SMARCC1,
RBM27, SEZ6L, CHIA, TXLNG, RNASE2, NUFIP2, PACRGL, ZMYM6, CLSPN, ZNF318, TSHZ2, ATRN, APAF1, KIF15, CSF1R, MTMR12, TMEM170B, CYP3A5, EVI5, ZNF646, SRSF1, PIGL, CTRB2, HP1BP3, MACIR,
RMP64, THBS1, OR51D1, PRR5L, ATXN2, POC1B, RSL24D1, CBX5, SNAPC4, PABPC1, ATF7IP, NUDT16L1, CCNT2, ING1, MXD4, GIGYF1, CDHR2, TCFL5, LHX5, RPL7, PDE4DIP, CTRB1, WIZ, IFT80, LUC7L2,
RNASE3, NIPBL, PRPF38A, KLHL24, CEP95, ATG4A, CEP44, KLHL35, TAF1, ELL2, WRAP53, RPS27, SMOX, EFNA2, OR51G1, BHLHE23, AUTS2, PROSER3, RPL21, MAN1A2, IPMK, PTMA, TTC3, EIF3L, CD19,
FAM107B, SLC8B1, PRR12, NIN, ZHX2, CDH12, ARID3B, MTRFR, ZMAT1, ZNF275, SRP9, ENKD1, SEMA4C, CCNG2, MTR, MIMS1, ACTR5, ZRANB2, PABPC3, FBXO46, COX6B2, KMT2E, ZNF112, BTBD9, TASOR,
ZC3H11A, FCHO2, LARGE2, FAM117B, MED28, EDEM3, BCL2L11, CDHR1, RGS2, CXCR4, MARCKSL1, SENP5, LTC4S, BCLAF1, THRAP3, ACAD10, ING5, TUT7, SMC1A, MEX3B, TRIB1, ZNF652, APLNR, USP27X, ACSL4,
TMOD4, CCDC82, HBB, UBE4B, RBM33, SUZ12, THPO, SPDYE4, PLCB1, BCL11A, ELFN2, FAM133B, ARHGAP12, CFL2, DPEP2, EN2, UTS2R

Set: PMC6759764-mBio.02016-19-st001.xlsx-down-GeneSymbol
Study: PMC6759764
